Organism: Homo sapiens
Source: ChEA3 tissue library, retina
Content: genes co-expressed with the factor in samples of this tissue

Co-expressed genes (300):
TRAM2, SUSD5, PHLDB1, EHD2, TAX1BP3, ACTN4, SH3BP4, FHL3, PXDN, FAM114A1, NR2F2, TLN1, DCBLD1, ADAMTS12, PML, PDLIM7, CHST3, VCL, ARHGAP17, BAX, TRIOBP, SEC24D, ZYX, PAWR, PAPSS2,
TMEM256-PLSCR3, EXT1, PDGFC, CTXN1, PLPP4, SPEG, CCDC9B, CAPN2, TGFB1I1, ACTN1, NDST1, ZNF703, NHSL3, CSF1, TRIM5, GNG12, RHBDF1, NAV1, ITGB5, ARPC5, BNC2, CREB3L2, GJD3, MYH9, PARVA,
NEXN, ITGB1, TOR4A, TPM4, SSH1, ADAM12, RHOJ, SPOCD1, AXL, TPM1, LAMC1, KLHL5, MMP14, FAM86DP, SH3RF2, RAVER1, TRIM16, TAGLN2, NT5C1B, RUNX2, EDEM1, TPM2, ALCAM, RNPEP, MGAT4B,
EMP3, TNS3, FLNA, PARP4, CCDC80, MAP7D3, DYSF, ZDHHC7, ALDH1B1, MSN, MYOF, CNN2, SYNC, RWDD2B, PDCD1LG2, QSOX1, EIF2AK4, SLC16A13, FZD2, ADAM9, FOXS1, CCN1, GGN, GBP1, REEP3,
ARPC2, TUFT1, ATP8B2, ARHGDIA, ABL1, NACC1, DOCK1, SF3B4, ELK3, RARG, LRRC8E, SYDE1, CDC42EP1, ITGA5, STEAP3, MXRA8, MAMSTR, LMNA, RAB13, GLIPR1, FAH, LIMS1, AC093616.4, VEGFC, HTR7P1,
CHST14, RSU1, ILK, MYADM, ERLIN1, RHOA, AJUBA, ALG1L6P, RP11-989E6.13, PABPC1, SKI, CCBE1, TMOD3, B3GNT9, SH3RF1, RAI14, HTR1D, MARVELD1, AC234582.1, ARF4, FRMD6, PSMD4P1, GATA6, LRP10, GALNT2,
DOK1, LAMP1, DCBLD2, PRSS23, C1QTNF9B, CD151, TPST2, BMP1, DAB2, UCN2, NEK6, RAB34, KIF1C, PTTG1IP, ANO10, LOXL2, TTYH3, PCED1B, CHPF2, WWC3, MYLK, SEC23IP, ABC13-48559800H2.1, GAS6, TMEM217,
ZMAT3, STK17B, PLK2, LOX, CLCF1, C11orf24, HSF2BP, PALM2AKAP2, RPS27L, PALLD, MYL9, CAVIN1, MAPKAPK2, LIMK1, LPCAT2, ATP8B1, ZDHHC8, GNAI2, KDELR2, UACA, PYROXD2, TNFRSF1A, CCDC190, CALHM2, PPP1R9B,
CBLN3, DAG1, BAG3, VAMP5, GSDME, CREB3L1, CSPG4, LRP12, ARHGAP18, GPX8, RRBP1, CATSPER1, MMP2, NGF, MBOAT7, MSRB3, ACTB, FBN1, KANK2, ANTXR1, MGST1, GNPTAB, MTX1LP, SNX33, ANXA2,
SPATC1L, TUBB6, CTTN, SMAD7, FOXD1, CDK2AP1, ARPC4, IGFBP7, HSPB1, ARHGEF10, ADAT3, SFRP1, RAB32, IKBKE, GLIS1, TMEM255B, PLOD2, THBS1, RIN3, RRAS, ZNF575, ATOSB, NAT1, ERCC2, SEPTIN9,
ETHE1, DAP, SIX4, ANTXR2, PABPC4, ANXA5, LATS2, TEAD1, CFAP45, OPN3, ENTREP3, LRP1, ACTR2, ARHGAP23, FLOT1, TBXA2R, REXO2, CDC42EP3, BCL9L, FSTL1, THOC6, POGLUT3, HGSNAT, STAT6, EVC,
LZTS2, TRIM8, SEC61A1, SWAP70, HTATSF1P2, VEPH1, LMO7, HDAC7, CBR3, ELF4, ARSJ, STK38, CGB7, STARD5, LGALS1, IFNWP19, CMTM7, S100A16, INPPL1, ECM1, BRI3, RP11-529A4.4, MCU, ZBTB42, GPRC5A

Transcription factor: TP53 (tumor protein p53)
